Organism: Xenopus tropicalis
Source: Alliance of Genome Resources disease annotations
Evidence codes: IEA electronic annotation

Associated genes (1):
- lrp4 (LDL receptor related protein 4): implicated via orthology, IEA based on LRP4 (Hsa)

Disease: congenital myasthenic syndrome 17
A congenital myasthenic syndrome that has material basis in compound heterozygous mutation in the LRP4 gene on chromosome 11p11.
Identifier: DOID:0110674
Synonyms: CMS17
Parent terms: is a autosomal recessive disease; is a congenital myasthenic syndrome
